kidney (part 1 of 5)
Rattus norvegicus, TISSUES (Jensen lab), experiments channel; confidence from 1 to 5

1: One of a pair of vertebrate organs situated in the body cavity near the spinal column that excrete waste products of metabolism, in humans are bean-shaped organs about 4 1/2 inches (11 1/2 centimeters) long lying behind the peritoneum in a mass of fatty tissue, and consist chiefly of nephrons by which urine is secreted, collected, and discharged into a main cavity whence it is conveyed by the ureter to the bladder. 2: Any of various excretory organs of invertebrate animals.

Identifier: BTO:0000671
Parent terms: is a excretory gland; is a viscus; part of urinary tract; part of urinary system
Aspect: BrendaTissueOBO

Genes annotated directly (157):
- Acp2: confidence 0, Array | confidence 2, BodyMap | confidence 1, MIT
- Actc1: confidence 2, Array | confidence 0, BodyMap
- Afdn: confidence 0, Array | confidence 2, BodyMap | confidence 1, MIT
- Ahi1: confidence 1, BodyMap; MIT | confidence 0, BodyMap
- Ak6: confidence 0, BodyMap | confidence 1, MIT; BodyMap
- Alb (albumin): confidence 2, Array | confidence 1, BodyMap | confidence 0, MIT
- Aldh6a1 (aldehyde dehydrogenase 6 family, member A1): confidence 0, Array | confidence 3, BodyMap | confidence 2, MIT
- Anapc15: confidence 0, Array | confidence 2, BodyMap | confidence 1, MIT
- Arl5a: confidence 0, Array | confidence 2, BodyMap | confidence 1, MIT
- Asah1: confidence 0, Array | confidence 2, BodyMap | confidence 1, MIT
- Atp2c1: confidence 0, Array | confidence 2, BodyMap | confidence 1, MIT
- Atp5f1d: confidence 3, Array | confidence 1, BodyMap | confidence 2, MIT
- AY172581.19: confidence 4, BodyMap
- AY172581.24: confidence 4, BodyMap | confidence 3, MIT
- AY172581.9: confidence 4, BodyMap | confidence 3, MIT
- Bkgd: confidence 0, Array | confidence 3, BodyMap | confidence 2, MIT
- Cap1: confidence 0, Array | confidence 2, BodyMap | confidence 1, MIT
- Ccne1: confidence 2, Array | confidence 0, MIT
- Ces1c: confidence 1, Array | confidence 3, BodyMap | confidence 2, MIT
- Chp1: confidence 0, Array | confidence 2, BodyMap | confidence 1, MIT
- Ciapin1: confidence 0, Array | confidence 2, BodyMap | confidence 1, MIT
- Cmc2: confidence 0, Array | confidence 2, BodyMap | confidence 1, MIT
- Cnppd1: confidence 0, Array | confidence 2, BodyMap | confidence 1, MIT
- Col1a1: confidence 3, Array | confidence 0, BodyMap | confidence 1, MIT
- Cox6b1 (cytochrome c oxidase subunit 6B1): confidence 3, BodyMap | confidence 2, MIT; BodyMap
- Cox6c: confidence 1, Array | confidence 3, BodyMap | confidence 2, MIT
- Cpd: confidence 0, Array | confidence 2, BodyMap | confidence 1, MIT
- Crp: confidence 2, Array | confidence 1, BodyMap | confidence 0, MIT
- Csnk1a1: confidence 0, Array | confidence 2, BodyMap | confidence 1, MIT
- Ctnna3: confidence 2, BodyMap | confidence 0, MIT; BodyMap
- Cubn: confidence 2, Array | confidence 3, BodyMap | confidence 1, MIT
- Cux1: confidence 0, Array | confidence 2, BodyMap | confidence 1, MIT
- Cycs-ps9 (cytochrome c, somatic, pseudogene 9): confidence 3, Array | confidence 1, MIT
- Cyp4b1: confidence 0, Array | confidence 3, BodyMap | confidence 2, MIT
- Dcn: confidence 3, Array | confidence 2, BodyMap | confidence 1, MIT
- Ensa (endosulfine alpha): confidence 0, Array | confidence 2, BodyMap | confidence 1, MIT
- ENSRNOP00000040703: confidence 3, Array | confidence 0, MIT
- Epb41: confidence 0, Array | confidence 2, BodyMap | confidence 1, MIT
- Erbb3: confidence 0, Array | confidence 2, BodyMap | confidence 1, MIT
- Evi5: confidence 0, Array | confidence 2, BodyMap | confidence 1, MIT
- Fbxo21: confidence 0, Array | confidence 2, BodyMap | confidence 1, MIT
- Fgf1: confidence 0, Array | confidence 2, BodyMap | confidence 1, MIT
- Fos: confidence 0, Array | confidence 1, MIT
- Fth1: confidence 3, MIT
- Gc: confidence 0, Array | confidence 1, BodyMap | confidence 2, MIT
- Gclc: confidence 2, Array | confidence 3, BodyMap; MIT
- Gdi2 (GDP dissociation inhibitor 2): confidence 1, Array | confidence 3, BodyMap | confidence 2, MIT
- Gk: confidence 0, Array | confidence 2, BodyMap | confidence 1, MIT
- Gnas: confidence 3, Array | confidence 0, MIT
- Gng13: confidence 0, BodyMap | confidence 2, MIT
- Gns: confidence 2, Array; BodyMap
- Grhpr: confidence 1, Array | confidence 3, BodyMap | confidence 2, MIT
- Hba-a2: confidence 3, Array; MIT | confidence 2, BodyMap
- Hba1: confidence 2, BodyMap | confidence 3, MIT
- Hiat1-ps1: confidence 1, Array; BodyMap
- Hif1a: confidence 0, Array | confidence 2, BodyMap | confidence 1, MIT
- Hipk3: confidence 0, Array | confidence 2, BodyMap | confidence 1, MIT
- Hmgb1-2: confidence 2, Array | confidence 1, BodyMap
- Hnf4a: confidence 1, Array | confidence 3, BodyMap | confidence 2, MIT
- Hoga1: confidence 0, Array | confidence 3, BodyMap | confidence 2, MIT
- Hprt1: confidence 2, Array | confidence 1, BodyMap
- Igfbp5: confidence 1, Array | confidence 3, BodyMap | confidence 2, MIT
- Il6st: confidence 0, Array | confidence 2, BodyMap | confidence 1, MIT
- Jak1 (Janus kinase 1): confidence 0, Array | confidence 2, BodyMap | confidence 1, MIT
- Kap: confidence 3, Array; MIT | confidence 4, BodyMap
- Kcnc3: confidence 0, Array | confidence 1, MIT
- Kctd13: confidence 2, Array | confidence 0, BodyMap | confidence 1, MIT
- Klk1c10: confidence 0, MIT; Array
- Kpnb1: confidence 0, Array | confidence 2, BodyMap | confidence 1, MIT
- Laptm4a: confidence 0, Array | confidence 3, BodyMap | confidence 2, MIT
- Lbh (LBH regulator of WNT signaling pathway): confidence 0, Array | confidence 2, BodyMap | confidence 1, MIT
- Lman1: confidence 0, Array | confidence 2, BodyMap | confidence 1, MIT
- LOC100910336: confidence 2, Array | confidence 0, MIT
- LOC100911361: confidence 2, Array | confidence 0, MIT
- LOC102555453: confidence 3, Array | confidence 0, BodyMap; MIT
- Lsm5: confidence 0, BodyMap | confidence 1, BodyMap; MIT
- Ly6i: confidence 0, Array | confidence 2, BodyMap | confidence 1, MIT
- M0R6H0_RAT: confidence 1, Array; BodyMap
- Man2a1: confidence 0, Array | confidence 2, BodyMap | confidence 1, MIT
- Mapk1: confidence 0, Array | confidence 2, BodyMap | confidence 1, MIT
- Mapkapk2: confidence 0, Array | confidence 2, BodyMap | confidence 1, MIT
- Mgat5: confidence 1, BodyMap; MIT | confidence 0, MIT
- Mien1: confidence 1, BodyMap; MIT | confidence 0, BodyMap
- Mipep (mitochondrial intermediate peptidase): confidence 0, Array | confidence 2, BodyMap | confidence 1, MIT
- Mme: confidence 1, Array | confidence 3, BodyMap | confidence 2, MIT
- mt-Co1: confidence 3, Array | confidence 4, BodyMap
- mt-Co2: confidence 3, Array | confidence 4, BodyMap
- mt-Co3 (cytochrome c oxidase III, mitochondrial): confidence 4, BodyMap
- mt-Cytb (cytochrome b, mitochondrial): confidence 3, Array; BodyMap
- mt-Nd4: confidence 3, Array; BodyMap
- mt-Nd5 (NADH dehydrogenase 5, mitochondrial): confidence 3, Array; BodyMap
- mt-Nd6: confidence 1, Array | confidence 3, BodyMap
- Mtarc2 (mitochondrial amidoxime reducing component 2): confidence 1, BodyMap; MIT | confidence 2, Array; BodyMap
- Mthfr: confidence 3, Array | confidence 2, BodyMap | confidence 1, MIT
- Mtpn: confidence 0, Array | confidence 2, BodyMap | confidence 1, MIT
- Mtr: confidence 0, Array | confidence 2, BodyMap | confidence 1, MIT
- Mxd4: confidence 0, Array | confidence 2, BodyMap | confidence 1, MIT
- Ncbp2: confidence 1, BodyMap; Array
- Ndufc1: confidence 3, Array | confidence 2, BodyMap | confidence 1, MIT
- Nin: confidence 0, MIT; BodyMap
- Nipsnap2: confidence 0, Array | confidence 2, BodyMap | confidence 1, MIT
- Nptn: confidence 0, Array | confidence 2, BodyMap | confidence 1, MIT
- Nrbp1: confidence 0, Array | confidence 2, BodyMap | confidence 1, MIT
- Oaz2: confidence 3, Array | confidence 2, BodyMap | confidence 1, MIT
- Opa1 (OPA1, mitochondrial dynamin like GTPase): confidence 0, Array | confidence 2, BodyMap | confidence 1, MIT
- Palm2akap2: confidence 1, Array | confidence 2, BodyMap; MIT | confidence 0, BodyMap; MIT
- Pcdha4 (protocadherin alpha 4): confidence 0, MIT; BodyMap
- Pcm1: confidence 0, Array | confidence 2, BodyMap | confidence 1, MIT
- Pdpk1 (3-phosphoinositide dependent protein kinase-1): confidence 0, Array | confidence 2, BodyMap | confidence 1, MIT
- Phf3 (PHD finger protein 3): confidence 0, Array | confidence 2, BodyMap | confidence 1, MIT
- Picalm: confidence 1, Array | confidence 3, BodyMap | confidence 2, MIT
- Pik3r1: confidence 0, Array | confidence 2, BodyMap | confidence 1, MIT
- Pnoc: confidence 1, Array; BodyMap
- Psme1: confidence 3, Array | confidence 1, BodyMap | confidence 2, MIT
- Pter (phosphotriesterase related): confidence 1, Array | confidence 3, BodyMap | confidence 2, MIT
- Ptpn11: confidence 0, Array | confidence 2, BodyMap | confidence 1, MIT
- Ptprj: confidence 0, Array | confidence 2, BodyMap | confidence 1, MIT
- Rab8a: confidence 0, Array | confidence 2, BodyMap | confidence 1, MIT
- Rnf4: confidence 0, Array | confidence 2, BodyMap | confidence 1, MIT
- Rock1: confidence 0, Array | confidence 2, BodyMap | confidence 1, MIT
- Rock2 (Rho-associated coiled-coil containing protein kinase 2): confidence 0, Array | confidence 2, BodyMap | confidence 1, MIT
- Rora: confidence 1, BodyMap; MIT | confidence 0, BodyMap; MIT
- Rpl10a: confidence 2, Array; MIT
- Rpl23a: confidence 2, Array; MIT
- Rpl31: confidence 3, Array | confidence 1, BodyMap | confidence 2, MIT
- Rpl36: confidence 3, Array | confidence 1, BodyMap | confidence 2, MIT
- Rps27a: confidence 2, BodyMap; MIT | confidence 1, MIT
- Rps4x: confidence 3, Array | confidence 1, MIT
- Rps6: confidence 3, Array | confidence 1, BodyMap
- Sardh: confidence 0, Array | confidence 2, BodyMap | confidence 1, MIT
- Scarb2: confidence 0, Array | confidence 2, BodyMap | confidence 1, MIT
- Scd: confidence 2, Array; BodyMap | confidence 0, MIT
- Sgta (small glutamine rich tetratricopeptide repeat co-chaperone alpha): confidence 0, Array | confidence 2, BodyMap | confidence 1, MIT
- Slc4a4: confidence 2, Array | confidence 3, BodyMap | confidence 1, MIT
- Slc7a12 (solute carrier family 7 (cationic amino acid transporter, y+ system), member 12): confidence 2, BodyMap; MIT | confidence 1, MIT
- Slk: confidence 0, Array | confidence 2, BodyMap | confidence 1, MIT
- Stx7: confidence 0, Array | confidence 2, BodyMap | confidence 1, MIT
- Sult1c2a: confidence 0, BodyMap | confidence 1, MIT | confidence 2, BodyMap; MIT
- Sumo1: confidence 0, Array | confidence 2, BodyMap | confidence 1, MIT
- Tardbp: confidence 0, Array | confidence 2, BodyMap | confidence 1, MIT
- Tcf7l2: confidence 0, BodyMap | confidence 1, MIT; BodyMap
- Tef: confidence 0, Array | confidence 2, BodyMap | confidence 1, MIT
- Tgfbr2: confidence 0, Array | confidence 2, BodyMap | confidence 1, MIT
- Tgoln2: confidence 0, Array | confidence 2, BodyMap | confidence 1, MIT
- Trappc3: confidence 0, Array | confidence 2, BodyMap | confidence 1, MIT
- Trim63 (tripartite motif containing 63): confidence 2, Array | confidence 0, BodyMap | confidence 1, MIT
- Ttc3: confidence 0, Array | confidence 2, BodyMap | confidence 1, MIT
- Urgcp: confidence 0, Array | confidence 2, BodyMap | confidence 1, MIT
- Urod (uroporphyrinogen decarboxylase): confidence 0, Array | confidence 2, BodyMap | confidence 1, MIT
- Usp19 (ubiquitin specific peptidase 19): confidence 0, Array | confidence 2, BodyMap | confidence 1, MIT
- Vdac1: confidence 1, Array | confidence 3, BodyMap | confidence 2, MIT
- Vps25: confidence 0, BodyMap | confidence 2, MIT
- Ykt6: confidence 0, Array | confidence 2, BodyMap | confidence 1, MIT
- Ythdf3: confidence 0, Array | confidence 2, BodyMap | confidence 1, MIT
- Zfp580: confidence 0, Array | confidence 1, MIT
- Zfp772: confidence 1, BodyMap; MIT | confidence 0, BodyMap; MIT
- Zfp958 (zinc finger protein 958): confidence 1, BodyMap; MIT | confidence 0, MIT

Genes annotated directly: confidence 2, BodyMap (29):
AY172581.20, LOC499136, Rn5s, AY172581.17, LOC100911498, Pfn3, Nfs1, AY172581.11, M0R927_RAT, ENSRNOP00000041966, Trim30c, M0RAE2_RAT, AY172581.21, Q6QI84_RAT, Rpl38, AY172581.23, Rn50_X_0746.3, M0RAW8_RAT, Sult1c2al1, AY172581.5, AY172581.1, Rps26l6, LOC499823, Rps20-ps12, AY172581.8,
M0R595_RAT, AY172581.14, Hmgn1, LOC103690821-5

Genes annotated directly: confidence 3, BodyMap (15):
- AY172581.3
- AY172581.18
- Aadacl2fm3 (AADACL2 family member 3)
- AY172581.2
- AY172581.22
- mt-Atp6 (ATP synthase 6, mitochondrial)
- mt-Nd4l (NADH dehdrogenase 4L, mitochondrial)
- Mk1 (Mk1 protein)
- LOC102550396
- Rn18s (18S ribosomal RNA)
- mt-Atp8 (ATP synthase 8, mitochondrial)
- AY172581.10
- AY172581.7
- AY172581.15
- Ccdc152 (coiled-coil domain containing 152)

Genes annotated directly: confidence 1, BodyMap (115):
AY172581.4, Commd5, Natd1, M0RCB1_RAT, Agbl4-2, M0RDJ9_RAT, Bpnt2, Q6QI52_RAT, rCG_62717, Cd99l2, LOC498414, LOC100361645, Rpl24l1, Tektip1, Slc24a5, Zfp566, LOC685391, D3ZPL5_RAT, Dnajb13, M0R6A8_RAT, Akr1b7, Best1, Zfp260, Tlcd2, Nr1i3,
Lhfpl5, LOC108351703, F7F9J5_RAT, Nat8b, Phykpl, Coa8, Cimip2a, Nfe2l3, AY172581.6, Col24a1, H1f1, Rpl35a, Pp2d1, Hoxa5, LOC102548541, Fndc9, F1MA00_RAT, Hoxa7, Gatd1, Serinc4, LOC500877, Tro, Hnrnpab, M0RAB1_RAT, F7FKF2_RAT,
LOC498759, LOC499219, Rn50_X_1141.3, M0RD73_RAT, Sftpc, Llph, LOC108352322, Elovl6, LOC499843, Dkk4, Triap1, Ccdc18, F1M034_RAT, Rps19, AY172581.12, Rps27a-ps28, ENSRNOP00000053070, Rbm39, Redic1, Spata9, AY172581.16, AY172581.13, Q7TP85_RAT, ENSRNOP00000064495, Slc18a2,
M0RAJ0_RAT, LOC685406, LOC103694506, LOC500350, Rpl37, Smim13, Spink1l, Hsd17b14, LOC100363193, Q7TPL0_RAT, Cabyr, D3Z942_RAT, Pigm, Lrrc2, Cfap276, Fam169b, Acta1, Lrrtm2, H2aj, F1LXX7_RAT, ENSRNOP00000048585, Polr2h, M0R606_RAT, Ogn, F7EUP0_RAT,
Ghrl, Tcim, Entpd1, Nxpe2, LOC100912030, Ifnk, B4gat1, Wfdc11, M0R3M2_RAT, Ftdc2, D3ZI75_RAT, D3ZGY4_RAT, F7FDC8_RAT, D3ZD38_RAT, LOC500948

Genes annotated directly: confidence 0, MIT (1146):
1700092M07Rik, A0A096MJJ0_RAT, A0A096MJR3_RAT, A0A0G2KB28_RAT, A0A0H2UHJ3_RAT, Aard, Aatk, Abhd15, Acsbg1, Actl7b, Actr3b, Adam33, Adamts14, Adamts17, Adamts3, Add2, Adgrg3, Adora2b, Adra1d, Adra2c, Adrb2, Adrb3, Agap2, Agbl2, Agrp,
Ahrr, Ahsp, Ajm1, Ak9, Akap6, Aknad1, Aldh3a1, Aldh3b3, Alox15b, Alox5, Amph, Angpt4, Angptl6, Ank1, Ankle1, Ankmy1, Ankrd29, Ankrd29-2, Ankrd34a, Ankrd45, Ankrd66, Anln, Ano2, Ap3b2, Apba1,
Apc2, Apoa1, Apobec3, Apobr, Apoc1, Aqp8, Arhgap19, Arhgap33, Ark2c, Arl5c, Armcx1, Armcx6, Armh1, Artn, Arxes2, Ascl4, Asf1b, Astl, Atn1, Atp8b4, Auts2, B4galnt3, B4galt2, Baalc, Baiap3,
Bard1, Batf, Batf2, Batf3, Bcl11b, Bcl2l15, Bco1, Bco2, Bean1, Best3, Bfsp1, Bhlhe22, Bik, Bnipl, Bpi, Bpifb6, Brca1, Brdt, Brsk1, Bsx, Btg1b, Bub1, C10h16orf89, C11h21orf140, C130050O18Rikl,
C17h6orf52, C1h10orf90, C1h11orf24, C1h11orf86, C1qtnf12, C1qtnf6, C20h10orf105, C3h11orf91, C3h9orf50, C4h2orf81, C5h6orf163, C5h9orf43, C8h3orf18, C9h6orf141, Ca10, Ca13, Cabp2, Cacna2d2, Cacnb1, Cadm2, Cadm4, Calhm6, Calml3, Camk1d, Capn13,
Carmil2, Carmil3, Carns1, Caskin1, Cass4, Catip, Catsperd, Cbarp, Cbfa2t3, Cbr1l2, Cbr2, Cbx2, Ccdc13, Ccdc136, Ccdc158, Ccdc69, Ccdc78, Ccdc88b, Ccer2, Cck, Ccl1, Ccl17, Ccl3, Ccl7, Ccl9,
Ccn6, Ccnf, Ccnjl, Ccr7, Ccsap, Cd22, Cd226, Cd244, Cd27, Cd300c2, Cd300lf, Cd33, Cd36l1, Cd3e, Cd6, Cd79a, Cd96, Cdc45, Cdc6, Cdc7, Cdca2, Cdca3, Cdca7, Cdh23, Cdh24,
Cdk5r1, Cdkl4, Cdt1, Ceacam20, Celf3, Cenpe, Cenpf, Cenph, Cenpk, Cenpm, Cenpt, Cenpw, Cep55, Cep72, Cercam, Ces2, Ces4a, Cfap184, Cfap20dc, Cfap45, Cgas, Chac1, Chaf1b, Chodl, Chp2,
Chst6, Chst7, Chst8, Chtf18, Cibar2, Cimap1b, Cip2a, Cited1, Cited4, Ckap2, Ckap2l, Clca4, Clca5, Cldn17, Cldn9, Clec18a, Clec2d, Clec4a2, Clmb, Clnk, Cntd1, Cntn2, Col13a1, Col26a1, Col5a3,
Col6a5, Col7a1, Col9a1, Col9a2, Colec11, Corin, Coro2a, Cox6b2, Cpne4, Cpt1c, Cpvl, Creb5, Crlf1, Crtac1, Cryaa, Cryba4, Crygs, Csdc2, Csf3r, Cst6, Cthrc1, Ctrc, Ctxn1, Cxcl1, Cxcr3,
Cxcr5, Cym, Cyp26a1, Cyp27b1, Cyp2f4, Cyp46a1, Cysltr1, D3ZAK6_RAT, D3ZDM8_RAT, D3ZE63_RAT, D3ZHU9_RAT, D3ZJY5_RAT, D3ZKG6_RAT, D3ZLH9_RAT, D3ZN79_RAT, D3ZQW7_RAT, D3ZRI8_RAT, D3ZS22_RAT, D3ZS61_RAT, D3ZS78_RAT, D3ZT78_RAT, D3ZTK5_RAT, D3ZTT9_RAT, D3ZU87_RAT, D3ZV50_RAT,
D3ZVH2_RAT, D3ZW57_RAT, D3ZXK6_RAT, D3ZZH9_RAT, D3ZZK1_RAT, D4A0S2_RAT, D4A3F0_RAT, D4A3P7_RAT, D4A4D8_RAT, D4A5Y5_RAT, D4A771_RAT, D4A861_RAT, D4A9Q3_RAT, D4AA49_RAT, D4AA70_RAT, D4AAY6_RAT, D4AD70_RAT, D4ADK9_RAT, D4ADM5_RAT, D4AE42_RAT, Dab1, Dagla, Dbf4, Dcst1, Ddx21-ps1,
Ddx43, Defb21, Dgcr2, Diablol1, Diaph3, Dio2, Dlec1, Dlgap5, Dmrtc1b, Dnaaf1, Dnah1, Dnah11, Dnah9, Dnmt3b, Dnmt3l, Doc2a, Dpp10, Dpp6, Dsn1, Dus4l, Dusp8, Dydc2, Dynlrb2, Dyrk3, E2f1,
E2f8, E9PTN6_RAT, E9PU78_RAT, Ebf4, Ect2, Eda, Eef1a2, Efhc1, Efna2, Elapor2, Elobl7, Enkur, ENSRNOP00000043270, Entpd3, Entpd8, Entrep2, Eomes, Epb42, Ephb1, Ephb3, Ephb6, Ephx4, Epor, Erc2, Erfe,
Erich5, Esco2, Espl1, Etv4, Eva1c, F13a1, F1LUU5_RAT, F1LVS5_RAT, F1LYQ0_RAT, F1LZC5_RAT, F1LZH0_RAT, F1M1Y1_RAT, F1M2N4_RAT, F1M2W3_RAT, F1M3Y3_RAT, F1M6L8_RAT, F1M706_RAT, F1M7H3_RAT, F1M7Z4_RAT, F1M825_RAT, F1M8Z3_RAT, F1M937_RAT, Faim, Fam114a1l1, Fam124a,
Fam13c, Fam163a, Fam167a, Fam171b, Fam178b, Fam184b, Fam194c, Fam222a, Fam229a, Fam3b, Fam78a, Fam89a, Fancb, Fank1, Fat2, Fbln2, Fbln7, Fbxl16, Fbxl17l1, Fbxl7, Fbxo2, Fbxo40, Fcer2, Fcgbp, Fcmr,
Fcna, Fcnb, Fcrla, Fgf18, Fibin, Fignl1, Fndc1, Fndc5, Foxa1, Foxc2, Foxd2, Foxf1, Foxl1, Foxm1, Foxn4, Foxo6, Foxred2, Fpr2, Fpr3, Frat2, Frmpd1, Frrs1l, Fscn3, Fsip1, Fthl17fl,
Ftl1l2, Fzd9, G2, Gabrr2, Gal3st2, Gal3st4, Galnt16, Galnt6, Garem2, Gas2l3, Gbp4, Gcsam, Gdpd2, Gdpd3, Ggn, Ggt6, Ggt7, Gimap1, Gimd1, Gipc3, Gja3, Gjb3, Gjb4, Gjb6, Gjc3,
Gjd2, Gldn, Gli1, Gnat1, Gnat2, Gng4, Gp9, Gpa33, Gper1, Gpihbp1, Gpr132, Gpr143, Gpr153, Gpr155, Gpr157, Gpr19, Gpr27, Gpr4, Gpr68, Gprc5a, Grap2, Grhl3, Grid2ip, Grip1, Grm8,
Gspt2, Gsto2, Gtf2ird1, Gtse1, Gucy2g, Gzma, Gzmk, Gzmm, Hap1, Hapln1, Hbq1b, Hcrtr1, Hcst, Hdac1l, Heatr4, Hemgn, Hes2, Hes7, Hey1, Hfm1, Hhex, Hhip, Hhipl1, Hic1, Hif3a,
Higd1b, Hipk4, Hist2h2aa2, Hist3h2ba, Hivep3, Hmgb3-2, Hmgn5b, Hmx3, Hormad1, Hoxc11, Hpgds, Hpse, Hrob, Hs6st2, Hsf2bp, Hsf4, Hsp90aa1-ps17, Htr5b, Hydin, Icam5, Icos, Idi2l2, Ifgga2l1, Ifgga2l2, Ifgga4l,
Ifnlr1, Igdcc3, Igdcc4, Igf2bp3, Igh-6, Iglon5, Igsf7, Ikzf4, Il12a, Il17d, Il17re, Il18r1, Il1rl1, Il22ra1, Il2ra, Inhca, Inka1, Insl3, Ints1, Iqck, Iqgap3, Ism2, Itga11, Itgad, Itk,
Kazald1, Kcnd1, Kcne2, Kcne3, Kcne4, Kcne5, Kcnk13, Kcnk2, Kcnn1, Kcnn3, Kcnn4, Kcnq5, Kctd7, Kel, Kif18a, Kif18b, Kif21b, Kif23, Kif2c, Kif4a, Kif5a, Kif6, Kif9, Kirrel3, Kiss1,
Klf1, Klf5, Klhl30, Klhl32, Klk4, Klrb1f, Knstrn, Kntc1, Krt14, Krt17, Krt23, Krt5, Krt76, Ky, L3mbtl1, Larp6, Lbhd2, Ldhc, Lgr6, Lhfpl1, Lif, Lmntd2, Lmo1, Lmtk3, LOC100360244,
LOC100911902, LOC102548326, LOC102554449, LOC120099854, LOC297756, LOC362863, LOC690826, Lpar5, Lpgat1l1, Lrat, Lrfn1, Lrfn3, Lrp8, Lrrc10b, Lrrc17, Lrrc3, Lrrn2, Lsmem1, Lst1, Ltbp2, Ltk, Ly6g5b, Ly6g6c, Ly6g6d, Ly6g6f,
Ly75, Lyc2, Lypd3, Lzts1, M0R3X7_RAT, M0R5Z8_RAT, M0R601_RAT, M0R665_RAT, M0R6L9_RAT, M0R6M1_RAT, M0R866_RAT, M0R8M1_RAT, M0R8S7_RAT, M0RA02_RAT, M0RAZ2_RAT, M0RC23_RAT, M0RCS3_RAT, M0RCY2_RAT, M0RCY4_RAT, M0RDI3_RAT, Macc1, Magec2, Magee1, Mamstr, Map3k6,
Map7d2, Mapk11, Marchf11, Matcap1, Matcap2, Matn4, Mcm10, Mcpt1, Mcub, Mdh1b, Meox1, Mex3b, Mfap5, Mfsd14a, Mgarp, Minar2, Minpp1-ps1, Mmp12, Mmp9, Mms22l, Mn1, Mnd1, Mogat2, Morn3, Morn5,
Mpig6b, Mpo, Mr1, Mrgprf, Mrgprx3, Mroh9, Mrpl1, Ms4a6c, Ms4a7, Msc, Msh5, Msi1, Mst1r, Msx2, Mt3, Mtf1, Mthfd2l, Muc4, Musk, Mybl2, Mycl, Myl4, Mylk3, Myom3, Mypn,
Mypop, Mzf1, Nalf2, Nanos1, Nat3, Nat8l, Ncaph, Ncmap, Ndc80, Ndufb11b, Necab2, Negr1, Nfatc2, Nfe2, Nfkbid, Nhlrc4, Nim1k, Nkain4, Nkpd1, Nlgn3, Nmbr, Nova1, Nova2, Npffr2, Nptxr,
Npw, Nrg2, Nrg4, Nrn1, Nrxn2, Nsg2, Nsl1, Nt5c1a, Ntf4, Ntm, Ntrk1, Ntrk2, Ntrk3, Nudt10-2, Nuf2, Numbl, Nxnl2, Nxph3, Nyap1, Odad1, Oosp2, Optc, Or4d10c, Or4d11, Or8s16,
Osr1, Otop1, P2ry4, P4htm, Pabpc4-ps1, Paqr4, Pard6a, Parpbp, Pask, Pate2, Pbk, Pcdhb11, Pcdhb12, Pcdhb13, Pcdhb14, Pcdhb16, Pcdhb20, Pcdhb21, Pcdhb22, Pcdhb3, Pcdhb4, Pcdhb5, Pcdhb7, Pcdhb9, Pcsk4,
Pcsk9, Pde6c, Pdzd7, Peg12, Perm1, Pex19, Pex5, Pgk1l1, Pheta2, Phf21b, Pianp, Pik3r5, Pilrb-ps1, Pinlyp, Pipox, Pitx3, Piwil4, Pkib, Pkmyt1, Pkp1, Pla2g10, Pla2g2d, Plaat1, Plac9, Plch2,
Plekhd1, Plekhn1, Plekhs1, Plin4, Plk1, Plk4, Plk5, Plpp4, Plppr1, Plppr2, Plppr3, Plxdc1, Plxnc1, Pmel, Pole, Pole2, Pole3-ps3, Pou2af1, Pou2af3, Ppp1r3e, Prdm1, Prdm6, Prok1, Prok2, Prokr1,
Prr11, Prr19, Prr22, Prr36, Prr7, Prrt2, Prss22, Psd2, Ptcra, Ptger2, Ptgis, Ptpn7, Ptprn2, Ptprv, Pwwp3b, Qpct, Qrfpr, Rab19, Rab26, Rab33a, Rab6b, Rab7b, Rab9b, Rad51, Radil,
Raet1ll1, Ramp1, Ranbp17, Rasgrp4, Rasl10b, Rassf4, Rbm20, Rbp2, Rbpjl, rCG_34378, Rd3l, Rdh7, Reep1, Reep2, Relt, Retnlg, Rflna, Rfx2, RGD1561143, Rgma, Rgs16, Rgs6, Rgs7, Rgs9, Rhbdl2,
Rhov, Rimkla, Rims4, Rlim, Rmi2, Rn50_20_0464.2, Rn50_7_1163.2, Rn50_X_0711.1, Rn50_X_0713.4, Rn50_X_0744.2, Rn50_X_0744.3, Rnase10, Rnf151, Rnf180, Rnf182, Rnf207, Rnf227, Rnft2, Robo4, Rpl19l1, Rpl23a-ps20, Rpl23al1, Rpl36al1, Rpl7-ps3, Rplp2l3,
Rprm, Rps26l1, Rps27l3, Rps29-ps15, Rps8l1, Rtn2, Rtn4r, Rtp3, Rubcnl, Rufy4, Runx1t1, Runx2, Rup2, S100a5, S100a8, S100z, S1pr4, S1pr5, Sack1d, Sall2, Samd12, Samd15, Sapcd2, Sass6, Saxo4,
Sbsn, Scara3, Scara5, Scd4, Scel, Scml2, Sct, Sdhaf1, Sdk2, Selp, Sema4f, Sema5b, Sema6c, Serpina3m, Serpina6, Serpinb5, Sez6, Sez6l, Sez6l2, Sgo2, Sh2d1b, Sh2d2a, Sh2d6, Sh2d7, Sh3gl3,
Sh3rf2, Shh, Shisa7, Shox2, Sirpal1, Ska1, Skint8, Slamf7, Slc10a6, Slc13a4, Slc13a5, Slc22a13l1, Slc24a4, Slc27a3, Slc27a5, Slc30a3, Slc35f1, Slc35f3, Slc36a2, Slc37a2, Slc38a4, Slc38a5, Slc39a12, Slc7a15, Slc8a2,
Slc8a3, Slc9b2, Slco1a2, Smarca1, Smox, Smpd3, Snai1, Snai2, Sntg2, Snu13-ps5, Sost, Sox11, Sp6, Spag5, Spc24, Spink8, Spmip6, Spon2, Spsb2, Sptlc3, Srl, Ssc5d, Stac, Stpg1, Styk1,
Styxl2, Sucnr1, Sybu, Syngr3, Syngr4, Synpo2l, Synpr, Syt1, Syt7, Syt8, Tac3, Tac4, Tafa3, Tal2, Tbx19, Tbx21, Tcaf2, Tceal5, Tcf15, Tcf7, Tcp11, Tdh, Tdrkh, Tead2, Tecta,
Tenm4, Tex101, Tfap2a, Tfpi2, Tfr2, Tgfa, Tigd5, Tlcd3b, Tlr5, Tlr9, Tma7b, Tmc1, Tmc8, Tmco3-2, Tmem108, Tmem121, Tmem125-2, Tmem132b, Tmem132e, Tmem150b, Tmem151b, Tmem154, Tmem158, Tmem163, Tmem167b-ps1,
Tmem196, Tmem198, Tmem200c, Tmem202, Tmem229a, Tmem266, Tmem273, Tmem35a, Tmem40, Tmem44, Tmem71, Tmie, Tmprss12, Tmprss3, Tnfrsf25, Tnfsf8, Tnfsf9, Tnni1, Tnni3k, Tns4, Tonsl, Tp63, Tpbgl, Tph1, Tpi1,
Traip, Trappc3l, Trem2, Treml1, Trim29, Trim50, Trim62, Trim7, Trip13, Trmt9b, Trpa1, Trpc2, Trpc5, Tshz3, Tssk1b, Ttk, Ttll11, Tubb1, Tubb4a, Tubg2, Twist2, Txk, Ube2q2l, Ube2t, Ucma,
Ugt2a1, Uhrf1, Uncx, Upk3b, Uqcc1-ps1, Usp27x, Usp43, Vangl2, Vat1l, Vipr2, Vmo1, Vsig2, Vstm2b, Vwa5a, Wasf1, Wdr77, Wdr93, Wdr97, Wfdc8, Wif1, Wnt11, Wnt9a, Xk, Xkr9, Ydjc,
Yif1b, Zap70, Zbtb8b, Zc3h12b, Zcchc12, Zfhx2, Zfp13, Zfp365, Zfp37-ps1, Zfp385c, Zfp575, Zfp583, Zfp648, Zfp773-ps1, Zfp786, Zfp853, Zfp970l, Zfpm2, Znf454, Zp4, Zyg11a

Genes annotated directly: confidence 1, BodyMap; MIT (4890):
Atpsckmt, Rtca, Ppm1g, Pih1d1, Tlr3, Cdk5rap2, Zeb2, Nherf4, Ext2, Tmem170b, Slc35f5, Cdk20, Smarca4, Cdk5rap1, Rtn4, Ncdn, Zfp146, Ankmy2, Tusc3, Lamtor3, Mbd3, Dmrt2, Taco1, Plekhf1, Mob2,
Mrpl48, Inpp5e, Trim5, Nol6, Prmt5, Ntmt1, Trafd1, Scnn1g, Pxdc1, Dpf2, Dclre1a, Cidec, Ap4e1, Ccdc17, Ngdn, Herc3, Prr3, Dph3, Chchd2l2, Mob3a, Ces2h, Card19, Hat1, Lrrc8a, Zfp617,
Dusp16, Uggt1, Nme3, Smim11, Ppme1, Stxbp3, Ung, Acot13, Slc25a34, RT1-CE5, Bmf, Habp4, Esyt2, Mrpl9, C1h19orf12, Me3, Rpe, Wdr59, Micu3, Fcgr1a, Bola3, Lama4, Ephb4, Tmem38b, Trim23,
Tmem141, Ppp1r37, C13h1orf53, Tmc3, Psmb10, Slc27a4, Fam13b, Svep1, Npl, Dync2li1, Mitd1, Rngtt, Exosc5, Ercc8, Actr8, Srek1, Zfp12, Traf5, Cep120, Sh3pxd2b, Nprl3, Dcaf17, Nr1i2, Carnmt1, Tiparp,
Kirrel1, Selenon, Snx10, Tmem203, Fam117a, Mcts1, Zfp105, Tbc1d16, Spn, Clasp1, Avl9, Tmem70, Nelfb, Castor1, Pacs2, Diaph1, Vasp, Zbed4, Thtpa, Fam174a, Rxrb, Pfdn4, Myo9b, Ttc8, Gys1,
Caap1, Dhx35, Hnrnpul2, Crim1, Bccip, Meis2, Gtf2h5, Crlf3, Snu13, Smpdl3a, Tarbp2, Chmp1b2, Trappc12, Atxn7l3, Bud23, Tmem129, Rrp36, Dffa, Yju2b, Styx, Htatsf1, Sirt6, Mcm2, Cc2d1b, Extl3,
Desi2, Galnt10, Lsg1, Tspan1, Znf740, Uqcc6, Pop5, Stk17b, Pde4c, Gramd2b, Pknox1, Siah2, Gga1, Tmtc1, Acad9, Rab31, Zfp846, Carf, Slc38a7, Foxn2, Sp140, Ndufa12, Rprd1b, Gpr108, Ripk4,
Soat1, Pdcd2l, Glt1d1, Akap13, Zfp710, Psmd5, Cpxm2, Enah, Dennd11, Srsf10, Mmd, Syde1, Usp32, Ccng2, Tnrc18, Lsm7, Adra2b, Spata22, Rapgef6, Ppp1r15b, Crebl2, Sfrp2, Gabpb2, Mcrip1, Mmachc,
Mocs3, Fgd5, Sorcs1, Cdc42ep5, Tial1, Ap5s1, Ero1a, Ackr3, Gpn2, Drap1, Lrif1, Smim5, Gxylt1, Osgin2, Pwwp2b, Hscb, Rig1, Spryd7, Prrc2a, Tmem181, Cobll1, Heph, Otud6b, Brf1, Akt2,
Pop1, Col6a2, Hs2st1, Fip1l1, Nudt16, Maml2, Dtnbp1, Dnajb2, Sf3a3, Slc44a2, Tars3, Tiprl, Vkorc1, Pdcl3, Map3k21, Klhl36, Sap30, Zfp251, Zbtb5, Emc10, Slc25a35, Cdc23, Gpr146, Znf48, Sms,
Imp4, Numa1, Commd1, Pcbd2, Rnf139, Rasgrp3, Ric1, Tk1, Mafg, Esrrb, Plet1, Irf6, Olfml2a, Mrps22, Zdhhc3, Slc25a28, Nxn, Gpatch11, Unc93b1, Ints3, Trappc5, Ldaf1, Jkamp, Tp53bp1, Bcas2,
Prpf3, Dpagt1, Zfp652, Slc1a4, Tbc1d17, NEWGENE_1311937, Angpt1, Tp53rka, Slc25a46, Slf2, Inpp5f, Dyrk2, Irf2bp2, Coq7, Mak16, Sqor, Sesn1, Adsl, Mri1, Tlcd4, Cmip, Zfp335, Ccdc93, F1M711_RAT, Psme3,
Sirt3, Hdac1, Ipo9, Armcx3, Mcu, Cad, Cldn1, Tbc1d10b, Babam1, C1rl, Smarcal1, Atg14, Commd10, Ern1, Tmem65, Hlf, Galnt18, Gramd1a, Dtymk, Ube2s, Tab3, Mtif3, Atpaf1, Coq8b, Nudt9,
Slc18b1, Sec61a2, Hccs, Rragd, Fbxo34, Fbxo31, Katnip, Tpra1, Kmt5b, Yipf1, Myd88, Hinfp, Plekhj1, Eme2, Hps4, C1h19orf48, Raver1, Slc8b1, Rab2b, Elk4, Lpar3, Zfp36l2, Dysf, Lmf1, Arsk,
Ap3b1, Nol10, Vldlr, Ctdspl2, Togaram1, Scamp4, Dgkd, C7h19orf25, Ppp1r14a, Ifit2, Git2, Snx1, Zfp110, Tut7, Smg5, Fbn1, Katnb1, Ccbe1, Lcp1, Stk3, Tbccd1, Nat8f1, Zfp654, Paxip1, Polr2a,
Ell, Tmem9, Dnajc24, Srrm1, Acap2, R3hcc1l, Skic3, Fam177a1, Cep85, Mcm3ap, Timm9, Cdk9, Otud4, Hopx, Tctn1, Tcf20, Cdc42se2, Orc4, Cep170b, Gapvd1, Gprasp2, Vcpip1, Ldlrad4, Ints7, Setd7,
Prcp, Acin1, Flt1, Cldnd1, Ptp4a3, Pbx2, Morc2, Nacc1, Abcd4, Tnip1, Pcid2, Ptbp2, Swap70, Slc39a8, Rp9, Mgat3, Gtf2h2, Bahd1, Rnf138, Galk2, Parp12, Slc25a32, Slc1a5, Rxra, Lyplal1,
Dnajb4, Txlna, Lrrc1, Sf1, Tmem82, Stk16, Stub1, Tinf2, Hmg20b, Prmt2, Zfp532, Plin3, Itprid2, Mettl27, Bnip1, Mospd3, Bmp1, Mrps2, Acsm5, Trim68, Zfp2, Mix23, Gfpt1, Prpf39, Fras1,
Abhd8, Jam2, Wdr37, Kdm4a, Mthfs, Gimap6, Ttc7a, Ccdc88a, Rras2, Agpat2, Timd2, Cyp2d5, Ddx24, Tox4, Trmt5, Arl5b, Sufu, Emp3, Bdp1, Rps24l7, Rarres1, Zfp61, Cabcoco1, Dok4, Kdm4b
